Organism: Homo sapiens
Source: Enrichr library Rare Diseases GeneRIF Gene Lists
Set type: genes associated with a disease
Resource: https://www.ncbi.nlm.nih.gov/gene/about-generif

Genes (115):
- E2F1 (E2F transcription factor 1)
- ILRUN (inflammation and lipid regulator with UBA-like and NBR1-like domains)
- PLAUR (plasminogen activator, urokinase receptor)
- CD44 (CD44 molecule (IN blood group))
- NKX2-2 (NK2 homeobox 2)
- ERG (ETS transcription factor ERG)
- KRT5 (keratin 5)
- CAV1 (caveolin 1)
- NTRK3 (neurotrophic receptor tyrosine kinase 3)
- TIMP2 (TIMP metallopeptidase inhibitor 2)
- ERBB2 (erb-b2 receptor tyrosine kinase 2)
- TNFRSF17 (TNF receptor superfamily member 17)
- CDKN1C (cyclin dependent kinase inhibitor 1C)
- ABCC11 (ATP binding cassette subfamily C member 11)
- CA6 (carbonic anhydrase 6)
- CNN1 (calponin 1)
- FAS (Fas cell surface death receptor)
- MKI67 (marker of proliferation Ki-67)
- NR4A3 (nuclear receptor subfamily 4 group A member 3)
- FBXW7 (F-box and WD repeat domain containing 7)
- IL6 (interleukin 6)
- MCM2 (minichromosome maintenance complex component 2)
- EGFR (epidermal growth factor receptor)
- FUS (FUS DNA/RNA binding protein)
- PIP (prolactin induced protein)
- CEBPB (CCAAT enhancer binding protein beta)
- PROM1 (prominin 1)
- SOX10 (SRY-box transcription factor 10)
- ATF1 (activating transcription factor 1)
- TNFSF13 (TNF superfamily member 13)
- APLN (apelin)
- KIT (KIT proto-oncogene, receptor tyrosine kinase)
- CSTA (cystatin A)
- SOX2 (SRY-box transcription factor 2)
- ARRB2 (arrestin beta 2)
- STAT5A (signal transducer and activator of transcription 5A)
- CDH3 (cadherin 3)
- NRP1 (neuropilin 1)
- KRT8 (keratin 8)
- ITGB1 (integrin subunit beta 1)
- KDM2A (lysine demethylase 2A)
- LYZ (lysozyme)
- TSC22D1 (TSC22 domain family member 1)
- KRT18 (keratin 18)
- MMP26 (matrix metallopeptidase 26)
- IL20 (interleukin 20)
- TP53 (tumor protein p53)
- TNXB (tenascin XB)
- ITGA9 (integrin subunit alpha 9)
- VIM (vimentin)
- TRIM24 (tripartite motif containing 24)
- ABCG2 (ATP binding cassette subfamily G member 2 (JR blood group))
- TIMP4 (TIMP metallopeptidase inhibitor 4)
- TP63 (tumor protein p63)
- NCOA3 (nuclear receptor coactivator 3)
- KRT17 (keratin 17)
- SMARCB1 (SWI/SNF related BAF chromatin remodeling complex subunit B1)
- HMGA2 (high mobility group AT-hook 2)
- FASLG (Fas ligand)
- NES (nestin)
- CTNNB1 (catenin beta 1)
- CRYAB (crystallin alpha B)
- KLF15 (KLF transcription factor 15)
- MMP9 (matrix metallopeptidase 9)
- TOP2A (DNA topoisomerase II alpha)
- LMO2 (LIM domain only 2)
- YAP1 (Yes1 associated transcriptional regulator)
- TAC1 (tachykinin precursor 1)
- ANO1 (anoctamin 1)
- KRT15 (keratin 15)
- ANXA1 (annexin A1)
- CLDN4 (claudin 4)
- KRT7 (keratin 7)
- MET (MET proto-oncogene, receptor tyrosine kinase)
- FGFR3 (fibroblast growth factor receptor 3)
- PIK3CA (phosphatidylinositol-4,5-bisphosphate 3-kinase catalytic subunit alpha)
- CDH1 (cadherin 1)
- FGF2 (fibroblast growth factor 2)
- MME (membrane metalloendopeptidase)
- KRT14 (keratin 14)
- WT1 (WT1 transcription factor)
- PLAG1 (PLAG1 zinc finger)
- ACTA2 (actin alpha 2, smooth muscle)
- ZBTB16 (zinc finger and BTB domain containing 16)
- NTF3 (neurotrophin 3)
- EWSR1 (EWS RNA binding protein 1)
- ITGAV (integrin subunit alpha V)
- MUC4 (mucin 4, cell surface associated)
- MMP8 (matrix metallopeptidase 8)
- LGALS7 (galectin 7)
- PLAU (plasminogen activator, urokinase)
- PTEN (phosphatase and tensin homolog)
- SALL4 (spalt like transcription factor 4)
- CD109 (CD109 molecule)
- MYB (MYB proto-oncogene, transcription factor)
- SERPINE1 (serpin family E member 1)
- CYP2E1 (cytochrome P450 family 2 subfamily E member 1)
- KRT72 (keratin 72)
- AKR1B10 (aldo-keto reductase family 1 member B10)
- PDPN (podoplanin)
- SPOCK1 (SPARC (osteonectin), cwcv and kazal like domains proteoglycan 1)
- ZNF444 (zinc finger protein 444)
- XBP1 (X-box binding protein 1)
- HRAS (HRas proto-oncogene, GTPase)
- GJA1 (gap junction protein alpha 1)
- LOXL2 (lysyl oxidase like 2)
- SERPINB5 (serpin family B member 5)
- TGFB1 (transforming growth factor beta 1)
- ITGB6 (integrin subunit beta 6)
- TYK2 (tyrosine kinase 2)
- SRC (SRC proto-oncogene, non-receptor tyrosine kinase)
- KLK10 (kallikrein related peptidase 10)
- GATA3 (GATA binding protein 3)
- SFN (stratifin)
- FLI1 (Fli-1 proto-oncogene, ETS transcription factor)

Gene set: Myoepithelial carcinoma
